# IRF7 (interferon regulatory factor 7)

Organism: Homo sapiens
Source: ChEA3 tissue library, skin
Content: genes co-expressed with the factor in samples of this tissue

Co-expressed genes (300):
ISG15, ZMYND15, OAS3, HELZ2, CCL3L3, OAS2, GAS2L2, PHGR1, PARP10, CMPK2, CCL3L1, IFNL1, IFNB1, DHX58, CEBPE, IFI6, ARL14, CLDN4, OAS1, IFNL3, MX1, IFNL2, IGFL1P1, UNC93B1, IFIT2,
OASL, PLAAT2, CIMAP1B, RP11-514P8.6, PHLDA2, ALPG, NCF2, UPK3B, ARTN, RP3-431A14.4, LELP1, TPRA1, PML, ALPP, IGKV1OR2-2, RP11-344A7.1, RP11-95M15.2, OGFR, FBP1, GPX2, IFIT3, RP11-432M8.8, CYP1A1, RASSF10, WARS1,
IFIH1, TRBV6-9, RNF224, TAP1, IRF9, MEIOSIN, IRGC, MMP28, CYMP, LGALS3BP, TICAM1, SNCG, RP11-342M1.7, RP11-402P6.9, TPRN, CXCL16, BBLN, NEURL3, LY6E, LLNLR-271C9.1, SHFL, AP5B1, NFKB2, KCTD11, CTC-479C5.6,
C8G, FBXW5, OR7E103P, FGF19, TRBV6-8, PLSCR1, CITED4, FAM187B2P, TRADD, PARP12, CYB5R1, PITPNM1, CST3, KCNA10, CALR4P, CTSD, AGPAT2, OTOP2, PWWP2B, MAP3K11, SRMS, CCL3, IFIT1, RSAD2, GRN,
AC234582.1, PRR15, BIK, KPNA7, MYD88, SLC25A47, TACSTD2, TMEM102, MX2, WNT10A, C1orf116, GJB4, RHOV, IFI44, ESRRA, TNFSF9, CRB3, RELA, UGT1A3, SSH3, NHLRC1, THEM6, CYSRT1, TRBV7-7, AP5Z1,
NAPA, SLC66A2, TAP2, GIPC1, TBC1D3P7, PNPLA2, ADIRF, RNF31, PLEKHM2, TMBIM1, SOX15, CFB, TRAF4, RP11-2C24.9, H1-10, TSC22D4, HERC6, PHLDA3, RP11-603B24.6, ABHD16B, TAX1BP3, PPP2R5B, HERC5, USP18, AMN,
VWA5B2, MAP2K2, CCL4L2, RP13-766D20.1, ST14, SMOX, IFI35, TLCD1, TYMP, NOXA1, ISG20, PMAIP1, SRD5A3P1, ZDHHC1, SLC4A11, EPSTI1, PGBDF, OVCA2, TOLLIP, NAPRT, DHDH, GUK1, CORO1B, GLTPD2, NFKBIL1,
UGT1A6, ATP6AP1, SAMD9, SH3GLB2, MRPL42P4, CD70, RP11-365P13.6, STARD3, H2AC25, SFN, CRIP1P3, OR10AC1, ZNF861P, MAFK, SYNGR2, INF2, TRIM21, DNAJB2, FURIN, AC006262.11, ELMO3, CDC34, SLC8B1, ADAT3, CTSH,
B3GALT4, TMEM238, FAM89B, SPATA2L, TMEM259, ZNHIT2, GNB2, PRKAG3, EFNA1, SCAND1, ASB2, SLC25A25, GAST, DPP7, RAET1L, APH1A, ZNF296, DNAJB3P, SLC6A8, SLC15A3, MIB2, OR10S1, MRPL41, KCTD5, COPE,
GRINA, HS3ST2, ARRDC1, GET4, FGF17, ABTB1, KDM6B, LCN1P1, TMEM265, DDRGK1, STAT6, CLDN7, F2RL1, RPS6KA4, TP53I13, AGAP3, ASS1, PRDX5, DDX28, ACTL10, IZUMO4, HS1BP3, BAK1, AMDHD2, UMODL1,
EPHB3, STX5, ATG2A, GJD3, ABHD12, FPGS, LEMD2, UGT1A4, TSPAN15, AUP1, AAMP, KAT5, NINJ1, ZNF710, CLTRN, CAVIN3, ARF5, ZNF205, RTN2, ZGPAT, AVPI1, LGALS9, NSMF, KRT17, TSSC4,
CHMP1A, KLHL21, ZFTRAF1, RIGI, SOCS1, STXBP2, CMTR1, ATG4D, SHISA5, CYB561A3, HLA-E, PRMT2IP, CAPN1, CACNG6, RNPEP, ANAPC2, GJB5, PIM3, OR6B3, CES2, RP11-402P6.15, STUB1, CCDC61, CD81, PDLIM4
